ZNF239 (zinc finger protein 239)
Homo sapiens, GTRD 20.06

Method: at least one ChIP-seq meta-cluster of the factor in the promoter, -1000 to +100 bp from the transcription start site

Bound genes (48):
- AC093620.1
- ADGRG1 (adhesion G protein-coupled receptor G1)
- AL033528.2
- AL663074.1
- AP1M1 (adaptor related protein complex 1 subunit mu 1)
- ARSG (arylsulfatase G)
- BEAN1 (brain expressed associated with NEDD4 1)
- BEAN1-AS1 (BEAN1 antisense RNA 1)
- CASC3 (CASC3 exon junction complex subunit)
- CCN1 (cellular communication network factor 1)
- CNBD2 (cyclic nucleotide binding domain containing 2)
- CNN2 (calponin 2)
- CXXC5 (CXXC finger protein 5)
- DTX1 (deltex E3 ubiquitin ligase 1)
- ENSG00000188365
- ENSG00000236164
- ENSG00000277599
- ENSG00000277941
- ENSG00000278050
- ENSG00000278144
- ERCC1 (ERCC excision repair 1, endonuclease non-catalytic subunit)
- GSTCD (glutathione S-transferase C-terminal domain containing)
- HSPB8-AS1 (HSPB8 antisense RNA 1)
- INTS12 (integrator complex subunit 12)
- JSRP1 (junctional sarcoplasmic reticulum protein 1)
- LRRC59 (leucine rich repeat containing 59)
- MAN1C1 (mannosidase alpha class 1C member 1)
- MAPT (microtubule associated protein tau)
- MMP25 (matrix metallopeptidase 25)
- MTFR1 (mitochondrial fission regulator 1)
- NCOR2 (nuclear receptor corepressor 2)
- NEAT1 (nuclear paraspeckle assembly transcript 1)
- NIBAN3 (niban apoptosis regulator 3)
- RTEL1 (regulator of telomere elongation helicase 1)
- SCAND1 (SCAN domain containing 1)
- SEC14L5 (SEC14 like lipid binding 5)
- SH2B3 (SH2B adaptor protein 3)
- SH2D5 (SH2 domain containing 5)
- SLC16A6 (solute carrier family 16 member 6)
- SMG7 (SMG7 nonsense mediated mRNA decay factor)
- SMG7-AS1 (SMG7 antisense RNA 1)
- STAT6 (signal transducer and activator of transcription 6)
- STMN3 (stathmin 3)
- TM7SF2 (transmembrane 7 superfamily member 2)
- TMEM94 (transmembrane protein 94)
- ZDHHC2 (zDHHC palmitoyltransferase 2)
- ZKSCAN2 (zinc finger with KRAB and SCAN domains 2)
- ZNF579 (zinc finger protein 579)
